GO term: G/U mismatch-specific uracil-DNA glycosylase activity
Species: Homo sapiens
Database: Gene Ontology annotations
Description: Hydrolyzes mismatched double-stranded DNA and polynucleotides, releasing free uracil and leaving an apyrimidinic (AP) site.
Identifier: GO:0043739
Synonyms: GU mismatch-specific uracil-DNA glycosylase activity; MUG
Parent terms: is a uracil DNA N-glycosylase activity; is a pyrimidine-specific mismatch base pair DNA N-glycosylase activity
Aspect: molecular function
Evidence codes: IMP mutant phenotype

Genes annotated directly (1):
- TDG (thymine DNA glycosylase): enables, IMP PMID:18512959
